Organism: Homo sapiens
Source: Harmonizome dataset ENCODE Transcription Factor Targets (part 2 of 3)
Set type: transcription factor
Association: target gene-transcription factor associations by binding of transcription factor near transcription start site of gene
Measurement: transcription factor DNA-binding by ChIP-seq

Genes, continued:
HDLBP, HEATR1, HEATR5A, HEATR5B, HEBP1, HEBP2, HECA, HECTD2, HECTD3, HECTD4, HECW2, HELB, HELLS, HELQ, HELT, HELZ, HEMK1, HEMK2, HERC1, HERC4, HERC5, HERPUD1, HERPUD2, HES1, HES3,
HES7, HESX1, HEXA, HEXA-AS1, HEXD, HEXIM1, HEXIM2, HEY2, HEYL, HFM1, HGS, HHAT, HHATL, HIBADH, HIBCH, HIC1, HIF1A, HIF1AN, HIF3A, HIGD2A, HIGD2B, HIKESHI, HILPDA, HINFP, HINT1,
HINT2, HINT3, HIP1, HIPK1, HIPK3, HIRA, HIRIP3, HIVEP1, HJURP, HLA-E, HLCS, HLTF, HM13, HMBOX1, HMBS, HMCES, HMG20A, HMG20B, HMGA1, HMGB2, HMGCL, HMGCR, HMGCS1, HMGN1, HMGN2,
HMGN3, HMGN4, HMGXB3, HMGXB4, HMMR, HMOX2, HNF1A, HNRNPA0, HNRNPA1, HNRNPA1L2, HNRNPA1P10, HNRNPA2B1, HNRNPA3, HNRNPAB, HNRNPC, HNRNPD, HNRNPDL, HNRNPF, HNRNPH1, HNRNPH2, HNRNPH3, HNRNPK, HNRNPL, HNRNPLL, HNRNPM,
HNRNPR, HNRNPU, HNRNPUL1, HNRNPUL2, HNRNPUL2-BSCL2, HOMER1, HOMER3, HOOK1, HOOK2, HOXA7, HOXC10, HOXC13, HP1BP3, HPCA, HPCAL1, HPCAL4, HPD, HPDL, HPF1, HPS1, HPS3, HPS4, HPS5, HPSE2, HRAS,
HROB, HS1BP3, HS2ST1, HS3ST3B1, HSCB, HSD11B1L, HSD17B12, HSD17B14, HSD17B4, HSD3B7, HSDL1, HSDL2, HSF1, HSF2, HSP90AA1, HSP90AB1, HSP90B1, HSPA13, HSPA14, HSPA1L, HSPA2, HSPA4, HSPA4L, HSPA5, HSPA8,
HSPA9, HSPB1, HSPB6, HSPBAP1, HSPBP1, HSPD1, HSPE1, HSPE1-MOB4, HSPH1, HTATSF1, HTR5A, HTR7P1, HTRA2, HTT, HTT-AS, HUS1, HYAL2, HYAL3, HYCC1, HYCC2, HYI, HYKK, HYOU1, IARS1, IARS2,
IBA57, ICA1L, ICAM5, ICE1, ICE2, ICMT, ID1, ID2, ID3, ID4, IDE, IDH1, IDH2, IDH3A, IDH3B, IDH3G, IDI1, IDS, IER2, IER3, IER3IP1, IER5, IER5L, IFFO1, IFFO2,
IFI27L2, IFI6, IFNAR1, IFNGR1, IFRD2, IFT122, IFT140, IFT172, IFT20, IFT22, IFT25, IFT27, IFT38, IFT46, IFT52, IFT56, IFT70B, IFT74, IFT80, IFT81, IFTAP, IGDCC4, IGF2BP1, IGF2BP3, IGF2R,
IGFBP6, IGFLR1, IGHMBP2, IGSF8, IGSF9, IKBIP, IKZF3, IKZF5, IL10RA, IL11RA, IL12A, IL17C, IL17RA, IL4I1, IL6ST, ILF2, ILF3, ILK, ILRUN, IMMP2L, IMMT, IMP3, IMP4, IMPA1, IMPA2,
IMPACT, IMPDH2, INAFM1, INAVA, INCA1, ING1, ING2, ING3, ING4, ING5, INHBE, INIP, INKA2, INO80, INO80B, INO80B-WBP1, INO80C, INO80D, INO80E, INPP5A, INPP5B, INPP5E, INPP5F, INPP5K, INPPL1,
INSIG1, INSIG2, INSM2, INSYN2B, INTS1, INTS10, INTS12, INTS13, INTS14, INTS15, INTS2, INTS3, INTS4, INTS5, INTS6, INTS7, INTS8, INTS9, IP6K1, IP6K2, IPMK, IPO11, IPO13, IPO4, IPO7,
IPO9, IPPK, IQCB1, IQCC, IQCE, IQCH, IQGAP1, IQGAP2, IQUB, IRAG1-AS1, IRAK1BP1, IRAK2, IRAK4, IREB2, IRF1, IRF2BP1, IRF2BPL, IRF3, IRF6, IRF7, IRF9, IRGQ, IRX2, IRX2-DT, IRX4,
IRX5, IRX6, ISCA1, ISCA2, ISCU, ISG15, ISG20, ISG20L2, ISL2, ISLR2, ISOC1, ISOC2, IST1, ISY1, ISY1-RAB43, ISYNA1, ITFG1, ITFG2, ITGA4, ITGA6, ITGB1, ITGB1BP1, ITGB3BP, ITGB5, ITLN2,
ITM2C, ITPKC, ITPR1, ITSN1, IVD, IVNS1ABP, IWS1, IZUMO1, IZUMO4, JADE1, JADE2, JAG1, JAK1, JAK2, JAKMIP2, JAM3, JARID2, JKAMP, JMJD1C, JMJD4, JMJD6, JMJD7, JMJD7-PLA2G4B, JMJD8, JOSD1,
JOSD2, JPT1, JPT2, JPX, JRK, JRKL, JUN, JUNB, JUND, JUP, KANK1, KANK2, KANK3, KANSL1L, KANSL2, KANSL3, KARS1, KAT5, KAT6A, KAT6B, KAT7, KAT8, KATNA1, KATNAL2, KATNB1,
KATNBL1, KATNIP, KAZALD1, KBTBD3, KBTBD4, KBTBD6, KBTBD7, KCNA7, KCNAB2, KCNAB3, KCNB1, KCNC3, KCNG3, KCNH1, KCNH2, KCNH4, KCNH6, KCNH8, KCNJ11, KCNJ4, KCNK12, KCNK13, KCNK5, KCNK6, KCNMB4,
KCNN2, KCNQ1OT1, KCNT2, KCTD10, KCTD11, KCTD13, KCTD15, KCTD16, KCTD18, KCTD19, KCTD2, KCTD21, KCTD5, KCTD6, KCTD7, KCTD8, KCTD9, KDELR1, KDELR2, KDF1, KDM1A, KDM1B, KDM2A, KDM2B, KDM3A,
KDM3B, KDM4A, KDM4B, KDM4C, KDM4D, KDM5A, KDM5B, KDM7A, KDM8, KDSR, KEAP1, KGD4, KHDC4, KHDRBS1, KHDRBS2, KHK, KHNYN, KHSRP, KIAA0040, KIAA0232, KIAA0319, KIAA0319L, KIAA0513, KIAA0586, KIAA0753,
KIAA0825, KIAA0930, KIAA1143, KIAA1191, KIAA1328, KIAA1958, KIAA2013, KIDINS220, KIF11, KIF12, KIF14, KIF15, KIF16B, KIF18A, KIF18B, KIF1A, KIF1B, KIF1C, KIF20A, KIF20B, KIF22, KIF23, KIF24, KIF26A, KIF26B,
KIF27, KIF2A, KIF2C, KIF3A, KIF3C, KIF5B, KIF5C, KIF9, KIFAP3, KIFBP, KIFC2, KIN, KIRREL2, KISS1R, KIT, KIZ, KLC1, KLC3, KLC4, KLF1, KLF10, KLF11, KLF13, KLF15, KLF16,
KLF5, KLF7, KLF9, KLHDC3, KLHDC4, KLHDC7A, KLHDC8B, KLHDC9, KLHL12, KLHL17, KLHL18, KLHL20, KLHL21, KLHL22, KLHL23, KLHL24, KLHL26, KLHL27, KLHL35, KLHL7, KLK4, KLLN, KLRG2, KMT2A, KMT2C,
KMT2D, KMT2E, KMT5A, KMT5B, KMT5C, KNL1, KNSTRN, KNTC1, KPNA1, KPNA2, KPNA3, KPNA4, KPNA5, KPNA6, KPNB1, KPTN, KRABD3, KRCC1, KREMEN1, KREMEN2, KRI1, KRIT1, KRR1, KRT18, KRT19,
KRT8, KRTCAP2, KRTCAP3, KSR2, KXD1, KYAT1, KYAT3, L1TD1, L2HGDH, L3HYPDH, L3MBTL2, LACTB, LACTB2, LAGE3, LAMA2, LAMA5, LAMP1, LAMTOR1, LAMTOR2, LAMTOR3, LAMTOR4, LAMTOR5, LANCL1, LANCL2, LAP3,
LAPTM4A, LAPTM4B, LARGE2, LARP1B, LARP4, LARP6, LARP7, LARS1, LARS2, LAS1L, LASP1, LATS1, LATS2, LBR, LCA5, LCMT1, LCMT2, LCN15, LCN2, LDAF1, LDAH, LDB1, LDHA, LDHB, LDLR,
LEMD2, LEMD3, LENG1, LENG8, LENG9, LEPR, LEPROT, LEPROTL1, LETM1, LETM2, LGALS1, LGI4, LGMN, LGR4, LHB, LHFPL4, LHFPL5, LHFPL6, LHPP, LHX2, LHX3, LIAS, LIAT1, LIG1, LIG4,
LIMA1, LIMD1, LIMK1, LIMK2, LIMS1, LIN28A, LIN28B, LIN37, LIN52, LIN54, LIN7B, LIN7C, LIN9, LINC00051, LINC00235, LINC00265, LINC00273, LINC00324, LINC00339, LINC00467, LINC00471, LINC00472, LINC00526, LINC00574, LINC01011,
LINC01465, LINC01547, LINC01600, LINC01816, LINC02716, LINC02872, LINC02875, LINC03040, LINGO1, LINS1, LIPT1, LIPT2, LIX1, LIX1L, LLGL1, LLGL2, LMAN1, LMAN2, LMAN2L, LMBR1, LMBR1L, LMBRD1, LMBRD2, LMCD1, LMF2,
LMLN, LMNA, LMNB1, LMNTD2, LMO4, LMTK2, LMTK3, LNP1, LNPEP, LNPK, LNX2, LOC100128076, LOC100128164, LOC100128398, LOC100128531, LOC100129518, LOC100129620, LOC100129917, LOC100130417, LOC100130451, LOC100130950, LOC100130987, LOC100131347, LOC100131496, LOC100131564,
LOC100131691, LOC100132111, LOC100132356, LOC100132891, LOC100133091, LOC100133315, LOC100190940, LOC100268168, LOC100270746, LOC100287944, LOC100288069, LOC100288748, LOC100288842, LOC100288846, LOC100289230, LOC100289361, LOC100289495, LOC100289511, LOC100294362, LOC100499484, LOC100499489, LOC100505549, LOC100505622, LOC100505658, LOC100505666,
LOC100506023, LOC100506368, LOC100506548, LOC100506713, LOC100506746, LOC100507053, LOC100507194, LOC100507217, LOC100507250, LOC100507373, LOC100507462, LOC100507501, LOC100507557, LOC100507564, LOC100507634, LOC100630918, LOC113230, LOC143666, LOC145783, LOC146513, LOC148413, LOC148709, LOC150776, LOC151174, LOC155060,
LOC256880, LOC283335, LOC283731, LOC284023, LOC286059, LOC286190, LOC339874, LOC344967, LOC374443, LOC375196, LOC389247, LOC389705, LOC401052, LOC440600, LOC63930, LOC642852, LOC643387, LOC643542, LOC643770, LOC644656, LOC644961, LOC645513, LOC646626, LOC646862, LOC646903,
LOC646938, LOC652276, LOC727710, LOC728392, LOC728739, LOC728743, LOC728752, LOC729911, LOC729970, LOC730101, LOC730102, LOC730668, LOC93622, LOH12CR2, LONP1, LONP2, LONRF1, LOX, LOXHD1, LOXL1, LOXL3, LPAR2, LPCAT2, LPCAT3, LPCAT4,
LPIN1, LPIN3, LPP, LPP-AS2, LPXN, LRAT, LRATD1, LRATD2, LRBA, LRCH3, LRCH4, LRFN2, LRFN4, LRFN5, LRIF1, LRIG1, LRIG2, LRP10, LRP11, LRP12, LRP6, LRP8, LRPAP1, LRPPRC, LRR1,
LRRC10B, LRRC14, LRRC23, LRRC24, LRRC27, LRRC28, LRRC3, LRRC36, LRRC37A3, LRRC40, LRRC41, LRRC42, LRRC45, LRRC46, LRRC4B, LRRC4C, LRRC56, LRRC57, LRRC58, LRRC59, LRRC73, LRRC8A, LRRC8B, LRRC8D, LRRFIP2,
LRRIQ3, LRRN1, LRSAM1, LRTOMT, LRWD1, LSG1, LSM1, LSM10, LSM11, LSM12, LSM14A, LSM14B, LSM3, LSM4, LSM5, LSM7, LSR, LSS, LTA4H, LTAP1, LTN1, LTO1, LTV1, LUC7L, LUC7L2,
LUC7L3, LUZP1, LUZP6, LY75, LY75-CD302, LYAR, LYN, LYNX1, LYPLA1, LYPLAL1, LYRM1, LYRM2, LYRM4, LYRM7, LYSMD1, LYSMD3, LYSMD4, LYST, LZIC, LZTFL1, LZTR1, LZTS2, M1AP, M6PR, MACC1,
MACIR, MACO1, MACROD1, MACROD2, MACROH2A2, MAD1L1, MAD2L1, MAD2L1BP, MAD2L2, MADD, MAEA, MAF1, MAFA, MAFF, MAFG, MAFG-AS1, MAFK, MAGEF1, MAGI1, MAGI2, MAGI2-AS3, MAGI3, MAGOH, MAGOHB, MAIP1,
MAK, MAK16, MALAT1, MALSU1, MALT1, MAML1, MAMSTR, MAN1B1, MAN2A1, MAN2A2, MAN2B1, MAN2B2, MAN2C1, MANBAL, MANEAL, MANF, MAOA, MAP10, MAP1B, MAP1LC3B, MAP2, MAP2K1, MAP2K2, MAP2K3, MAP2K4,
MAP2K7, MAP3K1, MAP3K11, MAP3K12, MAP3K13, MAP3K14, MAP3K21, MAP3K3, MAP3K6, MAP3K7, MAP3K9, MAP4, MAP4K1, MAP4K2, MAP4K5, MAP6D1, MAP7, MAP7D1, MAP9, MAPDA, MAPK14, MAPK15, MAPK1IP1L, MAPK6, MAPK7,
MAPK8IP1, MAPK8IP2, MAPK8IP3, MAPK9, MAPKAP1, MAPKAPK3, MAPKAPK5, MAPKAPK5-AS1, MAPKBP1, MAPRE1, MAPT, MARCHF2, MARCHF3, MARCHF4, MARCHF5, MARCHF6, MARCHF7, MARCHF8, MARCKS, MARCKSL1, MARF1, MARK2, MARK2P9, MARS1, MARS2,
MARVELD2, MARVELD3, MAST1, MAST4, MASTL, MAT2A, MATCAP1, MATCAP2, MATN2, MATR3, MAU2, MAVS, MAZ, MB, MBD1, MBD2, MBD3, MBD4, MBD5, MBD6, MBLAC1, MBLAC2, MBOAT7, MBTD1, MBTPS1,
MBTPS2, MC1R, MCAT, MCC, MCCC1, MCCC2, MCEE, MCF2L2, MCL1, MCM10, MCM2, MCM3, MCM3AP, MCM3AP-AS1, MCM4, MCM5, MCM6, MCM7, MCM8, MCMBP, MCOLN1, MCRIP1, MCRIP2, MCRS1, MCTS1,
MCU, MDC1, MDFIC, MDH1, MDH1B, MDH2, MDK, MDM2, MDM4, MDN1, MDP1, ME2, MEA1, MEAK7, MECR, MED1, MED10, MED11, MED12L, MED13, MED15, MED16, MED17, MED18, MED19,
MED20, MED21, MED22, MED23, MED24, MED25, MED26, MED27, MED28, MED29, MED30, MED31, MED4, MED6, MED8, MED9, MEF2A, MEF2B, MEF2D, MEGF8, MEGF9, MEIOB, MEIOC, MEIS2, MELK,
MEMO1, MEN1, MEPCE, MERTK, MESD, MEST, MET, METAP1, METAP1D, METAP2, METTL1, METTL13, METTL14, METTL15, METTL22, METTL23, METTL25, METTL25B, METTL26, METTL27, METTL2A, METTL2B, METTL3, METTL5, METTL6,
METTL8, METTL9, MEX3A, MEX3B, MEX3C, MEX3D, MFAP1, MFAP3, MFAP3L, MFN2, MFSD1, MFSD11, MFSD12, MFSD2A, MFSD6L, MFSD8, MGA, MGAT1, MGAT5B, MGC16275, MGC45800, MGME1, MGRN1, MGST1, MGST3,
MIA3, MIAT, MIB1, MIB2, MICAL2, MICALL2, MICOS10, MICOS10-NBL1, MICOS13, MICU1, MICU2, MIDN, MIEF1, MIEF2, MIEN1, MIER1, MIER2, MIF, MIGA2, MIIP, MIMS2, MINDY1, MINDY2, MINK1, MINPP1,
MIPEP, MIR1181, MIR1225, MIR1226, MIR1229, MIR1236, MIR124-1, MIR1247, MIR1281, MIR1282, MIR1292, MIR130A, MIR135B, MIR141, MIR148A, MIR150, MIR153-1, MIR1538, MIR1539, MIR17, MIR17HG, MIR181C, MIR181D, MIR183, MIR18A,
MIR1908, MIR191, MIR1914, MIR1915, MIR1915HG, MIR19A, MIR200C, MIR20A, MIR21, MIR210, MIR210HG, MIR2110, MIR2276, MIR22HG, MIR25, MIR26A1, MIR2861, MIR302A, MIR302B, MIR302C, MIR302D, MIR3124, MIR3143, MIR3153, MIR3158-1,
MIR3158-2, MIR3175, MIR3178, MIR3180-5, MIR3184, MIR3188, MIR3189, MIR3190, MIR3191, MIR3193, MIR3199-1, MIR3199-2, MIR320A, MIR320E, MIR330, MIR3529, MIR3610, MIR3615, MIR3648-1, MIR3651, MIR3652, MIR3654, MIR3656, MIR365A, MIR3661,
MIR3663, MIR3665, MIR367, MIR3678, MIR3684, MIR3687-1, MIR375, MIR3912, MIR3913-1, MIR3913-2, MIR3917, MIR3918, MIR3928, MIR3939, MIR3944, MIR3960, MIR423, MIR425, MIR4258, MIR4281, MIR4323, MIR4426, MIR4429, MIR4434, MIR4442,
MIR4449, MIR4453, MIR4453HG, MIR4470, MIR4472-2, MIR4479, MIR4482, MIR4488, MIR4489, MIR4492, MIR4500HG, MIR4505, MIR4515, MIR4521, MIR4523, MIR4530, MIR4540, MIR4638, MIR4647, MIR4651, MIR4665, MIR4674, MIR4678, MIR4683, MIR4687,
MIR4690, MIR4707, MIR4710, MIR4716, MIR4726, MIR4727, MIR4729, MIR4733, MIR4734, MIR4738, MIR4741, MIR4754, MIR4757, MIR4761, MIR4767, MIR4779, MIR4781, MIR4784, MIR4795, MIR484, MIR497HG, MIR561, MIR564, MIR589, MIR611,
MIR614, MIR615, MIR632, MIR636, MIR638, MIR639, MIR647, MIR658, MIR659, MIR663A, MIR663B, MIR7-2, MIR7-3, MIR7-3HG, MIR760, MIR769, MIR92B, MIR93, MIR933, MIR935, MIR96, MIRLET7I, MIS12, MIS18A, MIS18BP1,
MISO1, MITD1, MIX23, MKKS, MKLN1, MKNK1, MKNK2, MKRN1, MKRN2, MLEC, MLF2, MLH1, MLH3, MLLT1, MLLT10, MLLT11, MLLT6, MLPH, MLST8, MLX, MLXIPL, MMAA, MMAB, MMACHC, MMADHC,
MME, MMP23B, MMP25, MMS19, MMS22L, MMUT, MNAT1, MND1, MNMIP1, MNT, MOB1A, MOB1B, MOB2, MOB3A, MOB3B, MOB4, MOCS3, MOK, MON1A, MON1B, MORC2, MORC3, MORF4L1, MORF4L2, MORN1,
MORN2, MORN4, MOSMO, MOSPD3, MOV10, MPC1, MPC2, MPDU1, MPHOSPH10, MPHOSPH6, MPI, MPLKIP, MPND, MPP2, MPRIP, MPV17, MPV17L2, MPZL1, MRC2, MRE11, MRFAP1, MRGPRG, MRGPRG-AS1, MRM1, MRM2,
MRM3, MRNIP, MROH8, MRPL1, MRPL10, MRPL11, MRPL12, MRPL13, MRPL14, MRPL15, MRPL16, MRPL17, MRPL18, MRPL19, MRPL2, MRPL20, MRPL21, MRPL24, MRPL27, MRPL28, MRPL3, MRPL30, MRPL32, MRPL33, MRPL34,
MRPL36, MRPL37, MRPL38, MRPL39, MRPL4, MRPL40, MRPL41, MRPL42, MRPL44, MRPL45, MRPL45P2, MRPL46, MRPL47, MRPL48, MRPL49, MRPL50, MRPL51, MRPL52, MRPL53, MRPL54, MRPL55, MRPL58, MRPL9, MRPS10, MRPS11,
MRPS12, MRPS14, MRPS15, MRPS16, MRPS17, MRPS18C, MRPS2, MRPS21, MRPS23, MRPS24, MRPS26, MRPS27, MRPS28, MRPS31, MRPS33, MRPS34, MRPS35, MRPS5, MRPS6, MRPS7, MRPS9, MRRF, MRS2, MRTFA, MRTFB,
MRTO4, MSANTD4, MSC, MSH2, MSH3, MSH6, MSL1, MSL2, MSMO1, MSRA, MSRB1, MSRB2, MST1, MST1P2, MST1R, MSX1, MTA2, MTAP, MTARC1, MTBP, MTCH1, MTCH2, MTCL3, MTDH, MTERF1,
MTERF2, MTERF3, MTERF4, MTF1, MTF2, MTFMT, MTFP1, MTFR1, MTFR1L, MTFR2, MTG1, MTG2, MTHFD1, MTHFD1L, MTHFD2, MTHFD2L, MTHFR, MTHFSD, MTIF2, MTIF3, MTM1, MTMR12, MTMR14, MTMR2, MTMR3,
MTMR4, MTMR7, MTMR9, MTMR9LP, MTNAP1, MTOR, MTPN, MTRES1, MTREX, MTRF1, MTRF1L, MTRFR, MTTP, MTURN, MTX1, MTX3, MUC1, MUCL3, MUM1, MUS81, MUTYH, MVB12A, MVD, MVK, MXD1,
MXD3, MXI1, MXRA7, MYADM, MYB, MYBBP1A, MYBL1, MYBPC2, MYC, MYCBP, MYCBP2, MYCBPAP, MYCN, MYCNOS, MYD88, MYDGF, MYG1, MYH10, MYH11, MYH14, MYH7B, MYH9, MYL12A, MYL12B, MYL6,
MYL6B, MYLIP, MYLK-AS1, MYNN, MYO10, MYO15B, MYO19, MYO1B, MYO1D, MYO1E, MYO6, MYO9A, MYO9B, MYORG, MYPOP, MYRIP, MYSM1, MZF1, MZT2A, MZT2B, N4BP1, N4BP2, NAA15, NAA20, NAA35,
NAA38, NAA40, NAA50, NAA80, NAAA, NAB2, NABP1, NABP2, NACA, NACC1, NADK, NADK2, NADSYN1, NAE1, NAF1, NAGA, NAGK, NAGPA, NAIF1, NAMPT, NANOS1, NANOS2, NANP, NAP1L1, NAP1L4,
NAPA, NAPEPLD, NAPG, NARF, NARS1, NASP, NAT10, NAT14, NAT9, NBAS, NBEAL1, NBEAL2, NBN, NBPF1, NBPF3, NBR1, NBR2, NCAM1, NCAPD2, NCAPD3, NCAPG, NCAPG2, NCAPH2, NCBP1, NCBP2,
NCBP3, NCDN, NCEH1, NCK1, NCKAP5L, NCKIPSD, NCLN, NCOA2, NCOA3, NCOA5, NCOA6, NCOA7, NCOR1, NCSTN, NDC1, NDE1, NDEL1, NDFIP1, NDFIP2, NDOR1, NDRG1, NDST2, NDUFA10, NDUFA11, NDUFA12,
NDUFA3, NDUFA5, NDUFA6, NDUFA7, NDUFA9, NDUFAB1, NDUFAF1, NDUFAF3, NDUFAF4, NDUFAF5, NDUFAF6, NDUFAF8, NDUFB1, NDUFB10, NDUFB11, NDUFB2, NDUFB3, NDUFB4, NDUFB5, NDUFB6, NDUFB7, NDUFB9, NDUFC1, NDUFC2, NDUFC2-KCTD14,
NDUFS1, NDUFS3, NDUFS5, NDUFS6, NDUFS7, NDUFS8, NDUFV1, NDUFV2, NDUFV3, NEAT1, NECAP1, NECAP2, NECTIN1, NECTIN2, NEDD1, NEDD8, NEDD8-MDP1, NEFM, NEIL2, NEK10, NEK2, NEK3, NEK4, NEK8, NEK9,
NELFA, NELFB, NELFCD, NEMF, NEMP1, NEMP2, NES, NEU1, NEU3, NEURL2, NEURL4, NEUROD4, NEUROG3, NEXN, NF1, NF2, NFAT5, NFATC2IP, NFATC3, NFATC4, NFE2, NFE2L1, NFE2L2, NFE2L3, NFIA,
NFKB2, NFKBIA, NFKBIB, NFKBIE, NFKBIL1, NFRKB, NFU1, NFX1, NFXL1, NFYA, NFYB, NFYC, NGDN, NGRN, NHEJ1, NHERF1, NHLRC2, NHLRC3, NHP2, NHSL2, NICN1, NID1, NIF3L1, NIFK, NIN,
NINJ1, NIP7, NIPA2, NIPAL3, NIPSNAP1, NISCH, NIT1, NKAP, NKAPD1, NKD1, NKIRAS1, NKIRAS2, NKTR, NKX3-2, NLE1, NLK, NLRP14, NLRX1, NMB, NMD3, NME1, NME1-NME2, NME2, NME3, NME6,
NME7, NME9, NMNAT1, NMNAT2, NMRAL1, NMRK2, NMT1, NOAZFP, NOB1, NOC2L, NOC3L, NOC4L, NOCT, NOD1, NODAL, NOL10, NOL11, NOL12, NOL3, NOL6, NOL7, NOL8, NOL9, NOLC1, NONO,
NOP10, NOP14, NOP14-AS1, NOP16, NOP2, NOP53, NOP56, NOP58, NOP9, NOSIP, NOTCH1, NOTCH2NLA, NOTCH3, NOVA2, NOXA1, NPAS4, NPAT, NPBWR1, NPC2, NPDC1, NPHP1, NPHP4, NPL, NPLOC4, NPM1,
NPM3, NPPA-AS1, NPPC, NPRL2, NPRL3, NPTN, NPTX2, NPY1R, NQO2, NR1D1, NR1D2, NR1H2, NR1H3, NR2C1, NR2C2, NR2C2AP, NR3C2, NR4A1, NR4A3, NR6A1, NRARP, NRAS, NRBF2, NRBP1, NRBP2,
NRDC, NRDE2, NRM, NRSN2, NRXN1, NRXN2, NSA2, NSD1, NSD3, NSFL1C, NSG2, NSL1, NSMCE2, NSMCE4A, NSMF, NSRP1, NSUN2, NSUN3, NSUN4, NSUN7, NT5C, NT5C3A, NT5DC1, NT5DC2, NT5DC3,
NTAN1, NTAQ1, NTHL1, NTMT1, NTMT2, NTPCR, NTRK1, NUAK2, NUB1, NUBP1, NUBP2, NUCB1, NUCB2, NUCKS1, NUCLEOLIN, NUDC, NUDCD1, NUDCD2, NUDCD3, NUDT1, NUDT15, NUDT16, NUDT16L1, NUDT16L2P, NUDT17,
NUDT2, NUDT21, NUDT22, NUDT3, NUDT5, NUDT6, NUDT7, NUDT8, NUDT9, NUF2, NUFIP1, NUFIP2, NUMA1, NUMB, NUMBL, NUP107, NUP133, NUP153, NUP155, NUP160, NUP188, NUP205, NUP214, NUP35, NUP37,
NUP42, NUP43, NUP50, NUP54, NUP62, NUP85, NUP88, NUP93, NUP98, NUS1, NUSAP1, NUTF2, NVL, NXF1, NXN, NXNL2, NXPE3, NXT1, NXT2, NYAP1, OARD1, OAT, OAZ1, OAZ2, OAZ3,
OBI1, OCA2, OCEL1, OCIAD1, OCLN, ODAD1, ODAD2, ODAD3, ODAD4, ODC1, ODF2, ODR4, OGA, OGDH, OGDHL, OGFOD1, OGFOD2, OGFOD3, OGG1, OGT, OIP5, OIP5-AS1, OLA1, OLFM2, OLFML2B,
OLFML3, OLIG2, OLMALINC, OMA1, ONECUT2, OPA1, OPA3, OPHN1, OPN3, OPTN, OR2A14, ORAI1, ORAI3, ORC1, ORC2, ORC3, ORC4, ORC6, ORMDL1, ORMDL2, ORMDL3, OS9, OSBP, OSBPL11, OSBPL1A,
OSBPL2, OSBPL3, OSBPL6, OSBPL7, OSBPL8, OSCAR, OSER1, OSGEP, OSGEPL1, OSGIN2, OSR2, OSTC, OSTM1, OTUB1, OTUB2, OTUD3, OTUD5, OTUD6B, OTUD7B, OTULINL, OVCA2, OXCT1, OXLD1, OXNAD1, OXSR1,
OXTR, P2RX4, P2RX6, P2RY1, P2RY11, P2RY2, P3H1, P3H2, P3H3, P3H4, P4HA1, P4HA2, P4HB, PA2G4, PAAF1, PABIR1, PABPC1, PABPC1L, PABPN1, PACC1, PACRG, PACRGL, PACS1, PACS2, PACSIN2,
PACSIN3, PADI2, PAF1, PAFAH1B1, PAFAH1B2, PAFAH1B3, PAFAH2, PAGR1, PAICS, PAIP2, PAIP2B, PAK1, PAK1IP1, PAK2, PAK4, PALB2, PALM2AKAP2, PALM3, PALS1, PAM, PAM16, PAMR1, PAN2, PAN3, PAN3-AS1,
PANK1, PANK2, PANK3, PANX1, PAPLN, PAPOLA, PAPSS1, PAQR4, PARD6A, PARD6B, PARK7, PARL, PARM1, PARN, PARP11, PARP12, PARP14, PARP2, PARP3, PARP4, PARP6, PARPBP, PARS2, PASK, PATZ1,
PAWR, PAXBP1, PAXBP1-AS1, PAXX, PBK, PBLD, PBRM1, PBX1, PBX2, PBX3, PBX4, PBXIP1, PC, PCBD2, PCBP1, PCBP1-AS1, PCBP2, PCCA, PCCB, PCDH10, PCDH17, PCDH9, PCDHAC1, PCF11, PCGF1,
PCGF3, PCID2, PCIF1, PCK2, PCLO, PCM1, PCMT1, PCMTD1, PCMTD2, PCNA, PCNA-AS1, PCNP, PCNT, PCNX2, PCNX3, PCNX4, PCOLCE, PCOLCE2, PCOTH, PCSK1, PCSK2, PCSK4, PCSK5, PCSK7, PCTP,
PCYOX1, PCYOX1L, PCYT1A, PCYT2, PDAP1, PDCD10, PDCD11, PDCD2, PDCD2L, PDCD5, PDCD6, PDCD6IP, PDCL, PDCL3, PDE12, PDE4A, PDE4DIP, PDE5A, PDE6D, PDE7A, PDE8A, PDF, PDHB, PDHX, PDIA3,
PDIA4, PDIA6, PDIK1L, PDK1, PDK2, PDLIM4, PDLIM7, PDP2, PDPK1, PDRG1, PDS5A, PDSS2, PDXDC1, PDXK, PDXP, PDZD7, PEAK1, PEBP1, PEF1, PEG10, PELI1, PELI3, PELP1, PEMT, PEPD,
PER1, PER2, PER3, PES1, PET100, PET117, PEX1, PEX10, PEX11A, PEX11B, PEX11G, PEX13, PEX14, PEX16, PEX19, PEX2, PEX3, PEX39, PEX5, PEX5L, PEX7, PFAS, PFDN1, PFDN2, PFDN5,
PFKFB2, PFKFB4, PFKM, PFN1, PFN2, PFN3, PGAM1, PGAP1, PGAP2, PGAP3, PGBD1, PGBD2, PGBD4, PGD, PGGT1B, PGLS, PGM2, PGM2L1, PGM3, PGP, PGRMC2, PGS1, PHACTR4, PHAF1, PHAX,
PHB1, PHB2, PHC3, PHETA1, PHF1, PHF12, PHF13, PHF14, PHF20, PHF23, PHF5A, PHF7, PHGDH, PHIP, PHKA2, PHKB, PHKG2, PHLDA1, PHLDA2, PHLDA3, PHLPP1, PHOSPHO2, PHOSPHO2-KLHL23, PHPT1, PHRF1,
PHTF1, PHTF2, PHYH, PHYHD1, PHYKPL, PI4K2A, PI4KA, PI4KB, PIAS1, PIAS3, PIAS4, PIBF1, PICALM, PICK1, PIDD1, PIERCE1, PIF1, PIGC, PIGF, PIGG, PIGH, PIGL, PIGM, PIGN, PIGO,
PIGP, PIGS, PIGU, PIGV, PIGW, PIGY, PIH1D1, PIH1D2, PIK3IP1, PIK3R1, PIK3R2, PIK3R3, PIK3R5, PIKFYVE, PIM1, PIM2, PIM3, PIMREG, PIN1, PIN4, PINK1, PINX1, PIP4K2B, PIP4K2C, PIP4P1,
PIP4P2, PIP5KL1, PISD, PITHD1, PITPNA, PITPNB, PITPNM1, PITRM1, PITX3, PJA2, PJVK, PKD1, PKDREJ, PKIA, PKIG, PKM, PKMYT1, PKN2, PKNOX1, PKP4, PLA2G12A, PLA2G15, PLA2G4C, PLA2G6, PLAA,
PLAG1, PLAGL2, PLAUR, PLBD2, PLCB3, PLCB4, PLCD1, PLCD3, PLCG1, PLCXD1, PLD3, PLEKHA3, PLEKHA5, PLEKHA8, PLEKHB1, PLEKHF2, PLEKHG2, PLEKHH2, PLEKHH3, PLEKHJ1, PLEKHM3, PLEKHO2, PLGRKT, PLIN2, PLIN3,
PLIN5, PLK1, PLK2, PLK3, PLK4, PLPBP, PLPP1, PLPP3, PLPP5, PLPP6, PLPPR2, PLPPR5, PLRG1, PLS1, PLS3, PLSCR3, PLTP, PLXDC1, PLXDC2, PLXNA2, PLXNB1, PMAIP1, PMEL, PMF1, PMF1-BGLAP,
PML, PMM1, PMM2, PMPCA, PMPCB, PMS1, PMS2, PMS2P3, PMS2P4, PMVK, PNISR, PNKD, PNKP, PNMA1, PNMA8A, PNMA8B, PNMT, PNN, PNO1, PNPLA2, PNPLA3, PNPLA4, PNPLA6, PNPLA7, PNPLA8,
PNPT1, PNRC1, PNRC2, POC1A, POC1B, POC1B-GALNT4, POC5, PODNL1, PODXL, POFUT1, POFUT2, POFUT3, POFUT4, POGK, POGLUT1, POLA1, POLA2, POLB, POLD1, POLD2, POLD3, POLD4, POLDIP2, POLDIP3, POLE,
POLE2, POLE3, POLE4, POLG, POLG2, POLH, POLI, POLK, POLM, POLQ, POLR1A, POLR1B, POLR1C, POLR1D, POLR1E, POLR1F, POLR1G, POLR1H, POLR2A, POLR2C, POLR2D, POLR2E, POLR2G, POLR2H, POLR2I,
POLR2J, POLR2J3, POLR2J4, POLR2K, POLR2L, POLR2M, POLR3A, POLR3B, POLR3C, POLR3D, POLR3E, POLR3F, POLR3G, POLR3H, POLR3K, POLRMT, POM121, POM121C, POMGNT2, POMP, POMT1, POMT2, POP1, POP4, POP5,
POP7, POR, POT1, POU2F1, POU2F2, POU2F3, POU3F1, POU3F3, PPA1, PPA2, PPAN, PPAN-P2RY11, PPARD, PPAT, PPCDC, PPCS, PPDPF, PPFIA1, PPFIA3, PPFIBP1, PPFIBP2, PPHLN1, PPIA, PPIB, PPIE,
PPIEL, PPIF, PPIG, PPIH, PPIL1, PPIL3, PPIL4, PPIL6, PPL, PPM1B, PPM1D, PPM1G, PPM1H, PPM1J, PPM1K, PPM1L, PPM1N, PPME1, PPOX, PPP1CA, PPP1CB, PPP1CC, PPP1R12A, PPP1R12B, PPP1R12C,
PPP1R13B, PPP1R13L, PPP1R14A, PPP1R14B, PPP1R15A, PPP1R15B, PPP1R16A, PPP1R2, PPP1R21, PPP1R27, PPP1R35, PPP1R37, PPP1R3B, PPP1R3E, PPP1R7, PPP1R8, PPP1R9B, PPP2CA, PPP2CB, PPP2R1A, PPP2R2A, PPP2R3A, PPP2R3B, PPP2R3C, PPP2R5A,
PPP2R5B, PPP2R5C, PPP2R5D, PPP2R5E, PPP3CA, PPP3CA-DT, PPP3CB, PPP4R1L, PPP4R2, PPP4R3A, PPP4R3B, PPP5C, PPP6C, PPP6R1, PPP6R2, PPP6R3, PPRC1, PPT1, PPTC7, PPWD1, PQBP1, PRADC1, PRC1, PRCC, PRCP,
PRDM10, PRDM10-DT, PRDM14, PRDM7, PRDX1, PRDX2, PRDX3, PRDX5, PRDX6, PREB, PRELID1, PRELID2, PRELID3A, PREPL, PRICKLE4, PRIM1, PRIMPOL, PRKAA1, PRKAB1, PRKAB2, PRKACA, PRKAG1, PRKAR1A, PRKCB, PRKCE,
PRKCI, PRKCSH, PRKCZ, PRKD2, PRKDC, PRKN, PRKRA, PRKRIP1, PRLHR, PRMT1, PRMT2, PRMT2IP, PRMT3, PRMT5, PRMT7, PRMT8, PRMT9, PROCA1, PROM1, PRORP, PRORSD1P, PROSER1, PROSER3, PROX1, PRP4K,
PRPF18, PRPF19, PRPF31, PRPF38A, PRPF39, PRPF4, PRPF40A, PRPF40B, PRPF6, PRPF8, PRPH, PRPSAP1, PRPSAP2, PRR11, PRR12, PRR13, PRR14, PRR14L, PRR19, PRRC1, PRRC2C, PRRG2, PRRT2, PRSS27, PRSS50,
PRUNE1, PRUNE2, PRX, PRXL2A, PRXL2B, PSAP, PSAT1, PSCA, PSD, PSD3, PSENEN, PSIP1, PSKH1, PSMA2, PSMA3, PSMA3-AS1, PSMA4, PSMA5, PSMB1, PSMB10, PSMB2, PSMB3, PSMB4, PSMB7, PSMC2,
PSMC3, PSMC3IP, PSMC4, PSMC5, PSMC6, PSMD1, PSMD11, PSMD12, PSMD13, PSMD14, PSMD3, PSMD4, PSMD5, PSMD6, PSMD7, PSMD8, PSMD9, PSME2, PSME3, PSME3IP1, PSME4, PSMG1, PSMG3, PSMG4, PSORS1C2,
PSRC1, PSTK, PTBP1, PTBP3, PTCD1, PTCD2, PTCD3, PTCH2, PTDSS1, PTDSS2, PTEN, PTER, PTGDS, PTGES2, PTGES3, PTGR2, PTK2, PTK2B, PTK6, PTK7, PTMA, PTMS, PTOV1, PTP4A1, PTP4A2,
PTPA, PTPN1, PTPN11, PTPN12, PTPN13, PTPN14, PTPN2, PTPN21, PTPN23, PTPN4, PTPN6, PTPRCAP, PTPRG, PTPRK, PTPRN2, PTPRO, PTPRS, PTPRZ1, PTRH1, PTRH2, PTRHD1, PTTG1, PTTG1IP, PUDP, PUF60,
PUM1, PUM3, PURB, PURG, PUS1, PUS10, PUS7, PUS7L, PUSL1, PWP1, PWP2, PWWP2A, PXK, PXMP2, PXN, PYCR2, PYCR3, PYGL, PYGO2, PYM1, PYROXD1, PYY2, QARS, QPCTL, QPRT,
QRICH1, QTGAL, QTRT1, QTRT2, R3HCC1L, R3HDM1, RAB10, RAB11A, RAB11B, RAB11FIP1, RAB11FIP3, RAB11FIP5, RAB14, RAB18, RAB1A, RAB1B, RAB20, RAB21, RAB22A, RAB23, RAB24, RAB25, RAB28, RAB2B, RAB30,
RAB33B, RAB34, RAB35, RAB37, RAB39A, RAB3A, RAB3B, RAB3GAP2, RAB3IP, RAB40B, RAB40C, RAB43, RAB4B, RAB4B-EGLN2, RAB5A, RAB5B, RAB5C, RAB5IF, RAB6A, RAB7A, RAB8A, RAB8B, RABAC1, RABEP1, RABEP2,
RABEPK, RABGAP1, RABGGTA, RABGGTB, RABIF, RABL2A, RABL2B, RABL3, RABL6, RAC1, RACK1, RAD1, RAD17, RAD18, RAD21, RAD21-AS1, RAD21L1, RAD23A, RAD23B, RAD50, RAD51, RAD51AP1, RAD51AP2, RAD51B, RAD52,
RAD54B, RAD54L, RAD9A, RAD9B, RADIL, RAET1G, RAET1K, RAF1, RALA, RALB, RALGAPB, RALGDS, RALGPS1, RALGPS2, RALY, RAMP2, RANBP1, RANBP10, RANBP17, RANBP2, RANBP3, RANBP6, RANBP9, RANGAP1, RANGRF,
RAP1B, RAP1GAP, RAP1GDS1, RAP2A, RAP2B, RAPGEF6, RARA, RARRES1, RARS2, RASAL1, RASAL2, RASD1, RASGRP2, RASIP1, RASL11A, RASSF1, RASSF10, RASSF2, RASSF5, RASSF7, RAVER1, RAX, RB1CC1, RBAK, RBAK-RBAKDN

Gene set: SP4
Sp4 transcription factor.  (NCBI Entrez Gene Database, 6671)
Link: http://www.ncbi.nlm.nih.gov/gene/6671
